GOBP_CELL_ADHESION
Mus musculus, MSigDB 2026.2.Mm, GO biological process

cell adhesion

Exact source: GO:0007155

Members (1440):
Pcdhga9, Tgm2, Pcdh15, Erbb3, Prkcz, Osbpl3, Antxr1, S100a10, Unc13d, Pcdhb22, Pcdhgc4, Cd3e, Pcdhb21, Ppp1r12a, Cd99l2, Cdh16, Fzd4, Pcdhb16, Il1rap, Cldn2, Tnfrsf13c, Atp5f1b, Ptprs, Ephb6, Elane,
Nfasc, Prickle1, Fyb2, Kitl, Ccl2, Dscam, Gcnt1, Plg, Dchs2, Emilin1, Sdc3, Pawr, Rnase10, Rara, Crb1, Actn3, B2m, Mmp2, Cldn1, Pcdhga6, Itgad, Triobp, Fbxo38, Epha4, Lmln,
Ndfip1, Cntn6, Bad, Golph3, Kirrel1, Flot1, Vegfa, Slc39a8, Meltf, Dpt, Cask, Il10, Susd5, Pdpk1, Peli1, Fadd, Nlgn2, Serpine2, Coro1c, Wdpcp, H2-Ab1, Pdcd1lg2, Rag1, Il1rapl1, Casp3,
Itpkb, Pcdhb10, Pcdhb17, Zap70, Popdc1, Fblim1, Il12rb2, Cadm1, Irgm1, Pcdhga4, Cwh43, Lama5, Dapl1, Skint8, Fndc3a, Grid2, Tenm2, Dchs1, Kdr, Trpv4, Arhgap6, Cdh17, Plxnb1, Cbln1, Scgb1a1,
Cd177, Brd2, Tnfsf18, Prkcd, Lrp12, Itga7, Angpt1, Tigit, Tnip1, Itgbl1, Spock1, Hapln2, Crk, Pcdh9, Pycard, Frmd5, Mmp14, Ass1, Shh, Serpine1, Pdpn, Rap2b, Pcdhb20, Strc, Col26a1,
Popdc3, Dusp10, Adam5, B4galt1, Lrrc7, Nrg1, Rhoh, Card11, Mpdz, Lgals1, Brd4, Lrfn5, Rab40c, Ttyh1, Jup, Hyal1, Celsr1, Zbtb1, Tnfsf11, Ildr2, Angptl3, Ccl5, Cd83, Sema3e, Azgp1,
Bcar1, Vav3, Crisp2, Pcdh20, S100a9, Nf1, Fermt1, Cldn3, Lag3, Cd63, Itgax, Amelx, Cd40lg, Ptprc, Slitrk5, Zc3h12d, Itga1, P2ry12, Ceacam5, Ptpn1, Traf6, Apod, Dusp1, Tmx1, Nrxn1,
Cd27, Rras, Ripor2, Ldb1, Ajuba, Cd80, Tinag, Stfa3, Cdhr5, Dab1, Actn1, Fyn, Coro1a, Grhl2, Tln2, Apoa4, Cdhr17, Cdk5, Bcam, Phf10, Kifc3, Tubb1, Col13a1, Kit, S1pr1,
Tek, Rnf7, Vwa2, Jak1, Cbl, Zfp35, Siglecg, Hacd1, Myoc, Mmp24, Rapgef1, Col7a1, Alox15, Siglece, Iqgap1, Cbfb, Ppp3ca, Gas6, Smoc1, Lamb1, Tnr, Ap1ar, Iqsec1, Megf9, Il4ra,
Icos, Pcdhgb1, S100a8, Piezo1, Ephb2, Fat4, Dlg4, Dscaml1, Mdga2, Spi1, Camsap3, Igsf9, Pkp1, Zp3, Pla2g2d, Skint1, Cd209c, Apc, Vsig4, Ctnna2, Astn1, Onecut2, Bcl2, Pecam1, Pdgfb,
Pcdhgb6, Emilin2, Dsc1, Lrrc4c, Alcam, Gli3, Dag1, Adamts12, C2cd4a, Mapk3, Spp1, Gsk3a, Kifap3, Cib1, Fgg, Arpc2, Carmil1, L1cam, Myo1f, Msln, Cd200l1, Pcdhb6, Cgnl1, Nckap1l, Il1a,
Mcam, Spock2, Egfr, Alox12, Defb21, Cstdc6, Foxp3, Sox2, Cd1d1, Ric8a, Pf4, Atm, Nck1, Tnfrsf12a, Myh9, Cntn1, Il12a, Skint7, Clec4g, Fzd7, Col16a1, Cdhr2, Perp, Spag6l, Lgals2,
Thbs4, Pcdhb9, Pla2g5, Cd59b, Tgfbr2, Mip, Cass4, Pcdha6, Epha3, Adam3, Plau, Ilk, Kif26b, Pcdhga8, Pmp22, Ccr7, Lrp1, Dlg1, Rac2, Pcdhgb4, Ctnna3, Vtn, Cdh18, Mex3b, Hapln3,
Cdhr3, Smad7, Itgb4, Rc3h2, Mpzl2, Fut7, Sdk2, Cntn2, Itga2b, Jak3, Smarcc2, Tbx21, Vcam1, Cldn14, Mmrn2, Chst4, Pdcd1, Poldip2, Tenm4, Thbs1, Snai2, Plekha2, Vnn1, Lrfn4, Lama4,
Tjp2, Nedd9, Epdr1, Cytip, Lyve1, Sorbs1, Msn, Mypn, Gpr35, Sart1, Cdh23, Pcdhb12, Cdhr4, Ada, Cd200r1, Celsr3, Itga9, Ptprm, Itgb5, Smarcd1, Icosl, Bsg, Disc1, Cldn10, Igfbp2,
Vav1, Ceacam18, Braf, Gla, Kirrel2, Ntng1, Mslnl, Tsc1, Vps33b, Tor1a, Nat8, Ston1, Ephb1, Tmem131l, Flrt2, Malt1, Muc4, Ptprt, Abl1, Fmn1, Vtcn1, Tecta, Tspan9, Ap3d1, Crb2,
Igsf11, Gdpd2, Erf, Vit, Zfhx3, Tesk2, Cdh20, Il2rg, Dcc, Flrt3, Ppp1cb, Tnfsf4, Fat3, H2-DMb1, Lrrc4b, H2-DMa, Otoa, Grb2, Skap1, Mpz, Ripk2, Bcr, Axl, Zfp469, Pcdhac2,
Srpx2, Mmrn1, Prkg1, Ptpru, Zfp608, Lrp5, Wnt7b, Foxf1, Cdc42, Fgl1, H2-DMb2, Taok2, Nrcam, Tmigd1, Pcdha5, Flna, Vsir, Pcdh17, Cttn, Xcl1, Lypd11, Calr, Tgfb1, Pcdhb13, Sorbs3,
Nlgn4l, Col3a1, Rreb1, Nectin2, Pvr, Serpinb8, Pik3r2, Cdh8, Mir326, Lck, Lyn, Cldn9, Slc6a4, Slitrk1, Tnn, Nat8f2, Cntn5, Il20rb, Bcan, Pde4d, Lpxn, Pcdhb3, Lpp, Tenm1, Hoxa7,
Flot2, Zc3h12a, Rc3h1, Smarcd2, Sema4d, Adam19, Colec10, Izumo1r, B4galnt2, Ptpn6, Fga, Dennd6a, Ptpn2, Cldn23, Slc7a1, Pik3r6, Hoxd3, Mmp12, Pcdh10, Rell2, Lgals8, Rab1a, Dhps, Aggf1, Bmp5,
Cdon, Sele, Gpr4, Pcdh11x, Pcdh8, Itgal, Hes5, Rsu1, Selenok, Akip1, Apoa1, Cldn5, Dmtn, Tbcd, Olr1, Megf11, Rbpj, Lims1, Lep, Arl2, Actg1, Pcdhga10, Fut4, Spaca7, Pcdha2,
Fut1, Stxbp3, Mettl3, Socs1, Cldn12, Limch1, Dlc1, Gp1bb, Nat8f5, Zfp609, Tespa1, Fermt3, Pcdhb19, Tnxb, Tjp3, Ptpn22, Ache, Cdh26, Sec1, Pcdhb8, Plek, Pcdhga11, Ncam2, Grem1, Pard3,
Eda, Ep300, Smarcd3, Faf1, Cblb, Dsg4, Cirop, Rasa1, Hlx, Itga8, Peak1, Hsp90aa1, Rag2, Il18, Pcdhb5, Dbn1, Mkln1, Prlr, Rpsa, Pdia6, Emb, Pbxip1, Neo1, Erbb2, Cdk5r1,
Map2k1, Ccdc80, Lgals3, Zfp36l1, Tesc, Hes1, Lao1, Fbln2, Gm5849, Ppard, Cd55b, Ythdf2, Rhob, Prex1, Nlgn3, Palld, Hpse, Fstl3, Sfrp1, Ankrd28, Cercam, Stab2, Pcdh7, Jaml, Ctnnd2,
Cxcr3, Brd7, Tmem47, Rhoa, Hsd17b12, Nodal, Fbn1, Cd46, Epo, Tcam1, Nf2, Ptk2b, Pla2g2f, Rac1, Dicer1, Efna1, Skint2, Pnn, C1qbp, Ido1, Cxcr4, Jag1, Stat5a, Ctnnd1, Cdh9,
Adam15, Cd9, Btla, Ccdc141, Nexmif, Efnb3, Arid2, Esam, Maea, Egr3, Pcdha4, Spon2, Pdia4, Stxbp1, Rhod, Tfrc, Smad6, Cd36, Cd274, Adipoq, Igsf23, Itch, Actl6b, Pkp2, Ptger4,
Chrd, Ccl25, Itga5, Ctla4, Smad3, Cd6, Mia, Cd59a, Muc1, H2-Aa, Smarca2, Ntn4, Clmp, Nfkbiz, Ctnna1, Itga4, Zfp703, Ufl1, Cdh24, Hsph1, Ptprf, Cxcl13, Vsig10l2, Trem1, Htr2a,
Madcam1, Arvcf, Prkar1a, Cd33, Tln1, Klhl22, Lamb3, Il23r, Pcdha3, Dlg2, Nr5a2, Itga3, Vegfc, Epha5, Sell, Vcan, Efna5, Itgb2l, Hspb1, Cldn6, Cd55, Pcdha8, Flg2, Tnf, Arid1a,
Col5a1, Amigo3, Dsg1b, Mag, Ptpra, Socs5, Entpd1, Nrp1, Ptafr, Adam8, Bcl10, Ncam1, Cadm4, Sfn, Adgrg1, Ptk2, Ceacam2, Nlrp3, Ptpn11, Itga11, Itgb8, Tacstd2, Lsamp, Gpam, Pcdhgc3,
Pxn, Adam9, Tnfsf13b, Cul5, Scarf2, Net1, Glmn, Gldn, Atxn3, Bmp7, Nrarp, Cdh22, Wnt5a, Bcl2l11, St3gal4, Gata5, Fam107a, Nfat5, Sema6a, Nectin4, Epha7, Dll1, Stfa2l1, Icam1, Fndc3b,
Actl6a, C1qtnf1, Rgcc, Ap3b1, Fermt2, F2rl3, Ninj2, Ihh, Cripto, Micall2, Itgb3, Spg7, Il21, Pcdha10, Capn15, Rela, Pcdhgb7, Nectin1, Trpm7, Mertk, Cd81, Ccn3, Plxnd1, Pnp, Clasp2,
Tnc, Dusp22, Ephb4, Btnl2, Slit2, Gpc4, Thbs2, Rap1gap, Ntng2, Smarcb1, Golga1, Dsc3, Hspd1, Plekha7, Pdia3, Mbp, Icam5, Pip5k1a, Akna, Actn4, Nat8f3, Ntm, Epb41l5, Cdsn, Ntn1,
Whamm, Cldn22, Ccn2, Pard3b, Olfm4, Macf1, Kirrel3, Prkcq, Cldn8, Sned1, Itgb7, Farp2, Elfn1, Cdh2, Lrrc32, Map2k5, Il4, Cplane2, Cntnap2, Adam10, Lypd10, Dnajb6, Sh2b3, Dusp26, Akt1,
Siglecf, Agt, Swap70, Ceacam1, Pcdhga3, Cd209d, Cd244a, Ccn6, Slc7a11, Igdcc3, Magi1, F11r, Npnt, Ascl2, Prkca, Spn, Cadm2, Acan, Cxadr, Mad1l1, Cd2, Cadm3, Tm9sf4, Nfkbid, Unc5d,
Ccn5, Tesk1, Fgl2, Ctnnb1, Dock1, Ccr2, Pcdhga12, Nt5e, Plxnb2, Ifnb1, Rtn4, Cdh11, Mapk14, Anxa2, Tmem102, Lama2, Ppara, Ptprk, Pcdhac1, Tspan32, Emp2, Skint5, Igf1, Wnt4, Abl2,
Anxa1, Loxl3, Vmp1, Cited2, Sftpd, Abi3bp, Cxcl12, Smarce1, Tenm3, Pcdhb1, Siglech, Podxl2, Zc3h8, Csf1, H2-Eb1, Hfe, Gfus, Bhlha15, Csta3, Pde3b, Jak2, Acvr1, Gnrh1, Myadm, Tpm1,
Cfdp1, Cfh, Ubash3b, Emcn, Sox12, H2-Ea, Spint2, Cyth2, Vcl, Sirpb1a, Sirpa, Nat8f1, Il1rl2, Pcdhga2, Arg1, Xbp1, Efr3a, Stx4a, Slc4a2, Dsp, Dock8, Clstn1, Spon1, Lamb2, Ank3,
Pcdha9, Pcdh1, Dsc2, Pik3cb, Pkp4, Tyro3, Tgfb2, Sirpb1b, Prkd1, Robo1, Stab1, Pck1, Foxo3, Aoc3, Il12rb1, Cdh7, Cd48, Sdc4, Foxc2, Lama3, Pbrm1, Nkap, Rnd1, Cd34, Igdcc4,
Syk, Tiam1, Cx3cl1, Ccl21a, Il23a, Pcdh19, Adamts18, Itgb6, Cd86, Il1rn, Pxdn, Bag4, Cd209e, Aqp4, Aif1, Tyk2, Dsg1c, H2-Oa, Cav1, Scarf1, Irak1, Cd209a, Myot, Alox5, Itgav,
Fcho1, Cldn7, Parva, Lmo7, Cldn11, Hspg2, Opa1, Gp1ba, Itgae, Zyx, Gstp1, Ccn1, Pear1, Comp, Zbtb7b, Ccr5, Edil3, Slc4a1, Has2, Mad2l2, Hmcn1, Pcdhb18, Parp12, Pcdhb15, Itgb2,
Il7r, Jam2, Ajap1, Acp5, Pcdhga7, Iglon5, Myo1g, Gsk3b, Pld2, Ptprz1, Lax1, Epha1, Astl, Igf2, Pkhd1, Magi2, Fat1, Cd276, Csk, Sparcl1, Mfsd2b, Cd47, Sox13, Tjp1, Cd300a,
Vapa, Pcdhb4, Laptm5, Smarcc1, Plxnc1, Rgmb, Pcdhga5, Igsf9b, Cd93, Runx3, Cyld, Dact2, Mink1, Coro2b, Egflam, Nexn, Ets1, Tnfrsf21, Nectin3, Fbln1, Epha2, Stk10, Agr2, Cd200l2, Specc1l,
Acvrl1, Cdh3, Itga6, Fras1, Igfbp7, Pag1, Mapk7, Dnaja3, Kng2, Efnb2, Cstdc5, Pdia2, Ptn, Adgrl3, Cdhr18, Srgap2, Gimap5, Vwf, Spta1, Tarm1, Actn2, Plaur, Cd200, Notch4, Myf5,
Dysf, Nid2, Cldn18, Ctnnal1, Celsr2, Lrrc4, Svep1, Elfn2, Bmi1, Fgb, Fgfrl1, Gata3, Fer, Cd44, Scrib, Itgb1, Mdk, Pik3r1, Kank1, Ezr, Angpt2, Tspan11, Src, Col5a3, Boc,
Clstn3, Abca12, Cyrib, Spry4, Efnb1, Cyp1b1, Sox9, Dtx1, Pkd1, Tnfsf9, Srcin1, Icam2, Selplg, Prtg, Pcdha11, Marchf7, Rin2, Dnm2, Bmp2, Ddr1, Gcnt2, Clec7a, Pcdhb2, Astn2, Ecm2,
Sulf1, Ccl21b, Parvg, Plxnb3, Sdk1, Smarca4, Frem2, Epha8, Zdhhc2, Ndnf, Kif14, Rnf7l, Dlg5, Pcdhb11, Rps3, Ifng, Il1b, Phldb2, Il2ra, Epb41l4b, Tnfrsf14, Gata1, Nptn, Rock1, Stx3,
Rasal3, Cd96, Tnfsf14, Dsg1a, Tnfaip8l2, Sash3, Ikzf1, Cldn4, Shb, Igsf5, Tsc2, Pcsk5, Rac3, Twsg1, Vezt, Cdh6, Crkl, Ptpn23, Zdhhc21, Adtrp, Ncan, Stat5b, Lypd3, Wnt3a, Amigo1,
Stk4, Cd4, Tnfaip6, Cdh1, Hrg, Tmem8b, Ppia, Nid1, Cd2ap, Cd69, H2-Ob, Ccn4, Utrn, Cd5, Podxl, Itgb1bp1, Prdx2, Opcml, Klf4, Chst2, Prkce, Gpm6b, Nphs1, Sdc2, Ccl19,
Prnp, Tnfaip3, Slitrk3, Efemp2, Ctsg, Sox4, Dsg2, Gnas, Clasp1, Bcl6, C2cd4b, Foxj1, Bloc1s4, Men1, Fn1, Csta2, Adamts9, Cdh19, Cebpb, Pten, Gimap3, Megf10, Pcdh12, Dusp3, Blm,
Ext1, Afdn, Ptprj, Myh10, Lrfn3, Pcdhgb5, Anxa9, Dsg3, Adora2a, Lrp6, Cdh13, Pkp3, Fat2, Gpr65, Pcdh18, Plet1, Cdkn2a, Cd160, Ambra1, Il6, Hapln1, Cdk6, Carmil2, Dpp4, 4930438A08Rik,
Pcdhga1, Cdh4, Cd24a, Il6st, Adam32, Slfn1, Parvb, Skint6, Rpl29, Ibsp, Havcr2, Bst1, Thsd1, Ywhag, Radil, Adam17, Jam3, Acer2, Lamc1, Ppm1f, P4hb, Adgrv1, Clstn2, Prkx, Slamf1,
Mia3, Calca, Cdh12, Ninj1, Cd74, Shc1, Rcc2, Kng1, Cdh5, Pcdhgc5, Cdh10, Il15, Tgfbi, Cldn16, Hapln4, Cdh15, Ccm2l, Amigo2, Arg2, Nr4a3, Thy1, Fut9, Postn, Npy, Adam2,
Socs6, Pml, Prkd2, Actb, Runx1, Il2, Il12b, Myo10, Ephb3, Lims2, Sema5a, Plpp3, Frem1, Cldn15, Cldn17, Dab2, Cdhr1, Emid1, Frem3, Cx3cr1, Lrg1, Cldn19, Bmp4, Hmgb1, Plcb1,
Usp5, Il36b, Cspg5, Nuak1, Lif, Ambn, Lef1, Cyfip2, Irf1, Zmiz1, Ccl28, Egfl6, Cbll1, Slitrk2, Capn2, Rasgrp1, Tns1, Jag2, Stfa2, Cd164, Negr1, Muc21, Rhpn1, Tfe3, Cyth3,
Ift74, Stfa1, Pcdha1, Marcks, Atp1b2, Wnt1, Popdc2, Selp, Dapk3, Vwc2, Smoc2, Cd209b, Hmcn2, Spock3, Slk, Gp5, Lgals9, Skint3, Izumo1, Map4k4, Pcdha12, Robo2, Vinac1, Ppp1ca, Atp2c1,
Cela2a, Pip5k1c, Pcdhb7, Tnfrsf18, St6gal1, Adam18, Dmd, Spink5, Pdgfra, Gpnmb, Klhl25, Pcdhgb2, Apbb1ip, Pde5a, Srf, Gtpbp4, Ccdc88b, Icam4, Dlg3, Ptprd, Bmp6, Itgam, Enpp2, Pcdhb14, Col8a1,
Lama1, Dmp1, Gp6, Pcdha7, Mxra8, Adk, Ret, Crnn, Vamp3, Crtam, Thbs3, Nlgn1, Robo4, Kat5, Wnk1, Btn2a2, Tbx18, Umod, Capn1, Onecut1, Nck2, Cstdc4, Epcam, Notch1, Mdga1,
Prkaa1, Csta1, Ager, Fes, Cfl1, Psen1, Il7, Add2, Il4i1, Cd28, Il6ra, Col1a1, Itga2, Dock5, Itga10
